# Zellweger Spectrum Disorder

Organism: Homo sapiens
Source: DisGeNET, all sources
Class: Disease or Syndrome

Score below 0.1, mostly text-mined (6):
- PHEX (phosphate regulating endopeptidase X-linked)
- PEX1 (peroxisomal biogenesis factor 1)
- PEX6 (peroxisomal biogenesis factor 6)
- ABCD1 (ATP binding cassette subfamily D member 1)
- PEX3 (peroxisomal biogenesis factor 3)
- PEX16 (peroxisomal biogenesis factor 16)

UMLS: C4687396
